Organism: Gallus gallus
Source: Gene Ontology annotations
Aspect: molecular function
Evidence codes: IEA electronic annotation

Genes annotated directly (2):
- GPD1: enables, IEA
- GPD1L2: enables, IEA

GO term: glycerol-3-phosphate dehydrogenase (NAD+) activity
Catalysis of the reaction: NAD+ + sn-glycerol 3-phosphate = dihydroxyacetone phosphate + H+ + NADH.
Identifier: GO:0141152
Synonyms: alpha-glycerol phosphate dehydrogenase (NAD) activity; alpha-glycerophosphate dehydrogenase (NAD) activity; glycerol phosphate dehydrogenase (NAD) activity; glycerol-3-phosphate dehydrogenase (NAD) activity; glycerol-3-phosphate dehydrogenase [NAD+] activity; glycerophosphate dehydrogenase (NAD) activity
Parent terms: is a glycerol-3-phosphate dehydrogenase [NAD(P)+] activity
